# male gamete generation

Organism: Macaca mulatta
Source: Gene Ontology annotations
Aspect: biological process
Evidence codes: IEA electronic annotation

Generation of the male gamete; specialised haploid cells produced by meiosis and along with a female gamete takes part in sexual reproduction.

Genes annotated directly (2):
- MCM8 (minichromosome maintenance 8 homologous recombination repair factor): involved in, IEA
- HROB (homologous recombination factor with OB-fold): involved in, IEA

Further genes annotated to more specific terms (286):
A0A1D5RJ78, A0A5F7ZRD9, A0A5F8AN13, A0A5F8AV76, ABHD2, ACRBP, ACTL7A, ACTL9, ADAD2, ADGB, ADGRG2, AGFG1, AGFG2, AKAP4, ALKBH5, AR, ARMC12, ARMC2, ARRDC5, ASZ1, BAG6, BBOF1, BRCA2, BRDT, BTBD18,
C2H3orf62, C7H14orf39, CABS1, CABYR, CATSPER1, CATSPER3, CATSPER4, CATSPERB, CATSPERE, CATSPERZ, CCDC136, CCDC146, CCDC159, CCDC181, CCDC28A, CCDC34, CCDC42, CCDC62, CCER1, CCIN, CCR6, CDK16, CDY, CDYL, CEP131,
CEP57, CFAP157, CFAP20, CFAP206, CFAP43, CFAP44, CFAP47, CFAP54, CFAP58, CFAP61, CFAP65, CFAP91, CFAP97D1, CFTR, CHD5, CHN2, CIMAP1C, CIMAP1D, CLOCK, CNBD2, CRTAP, CUL4A, CYLC1, CYLC2, DDX25,
DEFB1, DEFB118, DHX36, DNAH1, DNAH3, DNAH7, DNALI1, DNHD1, DNMT3L, DRC7, DRC9, DYDC1, DZIP1, EFCAB9, ELSPBP1, EPC1, F6TCP3, F7GGJ1, FAM9B, FAM9C, FBXO47, FIGNL1, FKBP6, FNDC3A, FNDC8,
FOXA3, FOXJ3, FXR1, GALNTL5, GARIN1A, GJA1, GK2, H1-6, H2BC1, H3-4, HERC4, HERPUD2, HOATZ, HORMAD1, HSF2BP, HSF5, IFT20, IFT25, IFT27, IFTAP, IHO1, ING2, IQCF1, IQCN, JAG2,
KAT5, KATNAL1, KCTD19, KDM2B, KIT, LGR4, LOC106995435, LOC107000561, LOC699789, LOC713144, LRGUK, LRRC46, LRRC8A, M1AP, MAEL, MEA1, MEI4, MEIG1, MEIOB, MEIOC, METTL14, MNS1, MOV10L1, MYCBP, MYCBPAP,
NECTIN2, NICOL1, NLRP14, NME5, NPR2, NR0B1, PAFAH1B2, PAFAH1B3, PCSK4, PDCL2, PFN4, PIWIL1, PIWIL2, PIWIL3, PIWIL4, PMFBP1, PNLDC1, PRKACA, PRM1, PRM2, PROK2, PRSS21, PSME4, PUM1, PYGO1,
RACGAP1, RBM46, RBX1, REC114, RFX2, RGS2, RHBDD1, ROPN1, ROPN1B, ROPN1L, RPL10L, RSBN1, RSPH1, RSPH6A, SASS6, SEC23IP, SEMG2, SEPTIN12, SEPTIN14, SHCBP1L, SHISA6, SLC19A2, SLC25A31, SLC26A3, SLC9A8,
SNRPA1, SOD1, SOHLH1, SOHLH2, SOX30, SOX9, SPACA1, SPAG17, SPAG4, SPATA16, SPATA25, SPATA32, SPATA46, SPATA6, SPATA6L, SPATC1L, SPEF2, SPEM1, SPINK2, SPMAP2, SPMIP7, SPO11, SPPL2C, SSMEM1, STK33,
STRA8, SUN5, SYCE3, SYCP3, TAF1L, TBC1D21, TCFL5, TDRD1, TDRD5, TDRD6, TDRD7, TDRD9, TDRKH, TDRP, TESMIN, TEX11, TEX14, TEX15, TEX19, TMEM119, TMEM203, TMEM232, TMPRSS12, TNP1, TNP2,
TOPAZ1, TPGS1, TRIP13, TSKS, TSSK2, TSSK3, TSSK4, TSSK6, TTC12, TTC21A, TTLL1, TTLL3, TTLL5, TTLL8, TUBA8, TXNDC8, TYRO3, UBR2, USP26, VDAC3, VPS13B, VPS54, XRN2, YIF1B, YTHDC2,
YTHDF2, YY1, ZC3H14, ZDHHC5, ZGLP1, ZMYND12, ZMYND15, ZNF296, ZNF541, ZPBP, ZPBP2

Identifier: GO:0048232
Parent terms: is a gamete generation
Child terms with annotated genes: male meiotic nuclear division (28); spermatogenesis (274)
